retinal vasculopathy with cerebral leukodystrophy
Mus musculus, Alliance of Genome Resources disease annotations

A vascular disease characterized by adult onset of microvascular endotheliopathy resulting in central nervous system degeneration with progressive loss of vision, stroke, motor impairment, and cognitive decline that has material basis in heterozygous mutation in TREX1 on chromosome 3p21.31.

Identifier: DOID:0111567
Synonyms: CRV; hereditary cerebroretinal vasculopathy; retinal vasculopathy and cerebral leukoencephalopathy; retinal vasculopathy with cerebral leukoencephalopathy and systemic manifestations; RVCL; RVCL-S
Parent terms: is a autosomal dominant disease; is a vascular disease; is a retinal disease; is a Hereditary Central Nervous System Demyelinating Diseases
Evidence codes: IEA electronic annotation

Associated genes (1):
- Trex1 (three prime repair exonuclease 1): implicated via orthology, IEA based on TREX1 (Hsa)
